# UDP-xylosyltransferase activity (GO:0035252)

Organism: Homo sapiens
Source: miEAA, GO Annotations indirect mature

microRNAs (221):
hsa-miR-101-5p, hsa-miR-1179, hsa-miR-1207-5p, hsa-miR-122-3p, hsa-miR-122-5p, hsa-miR-1237-5p, hsa-miR-124-3p, hsa-miR-1247-3p, hsa-miR-125b-2-3p, hsa-miR-1281, hsa-miR-1288-5p, hsa-miR-1303, hsa-miR-1343-5p, hsa-miR-142-5p, hsa-miR-143-3p, hsa-miR-143-5p, hsa-miR-146a-5p, hsa-miR-146b-5p, hsa-miR-155-5p, hsa-miR-1827, hsa-miR-183-5p, hsa-miR-185-5p, hsa-miR-18a-5p, hsa-miR-1908-5p, hsa-miR-1910-3p,
hsa-miR-192-5p, hsa-miR-193a-3p, hsa-miR-193b-3p, hsa-miR-1976, hsa-miR-203a-3p, hsa-miR-208a-3p, hsa-miR-208b-3p, hsa-miR-21-5p, hsa-miR-2115-5p, hsa-miR-215-3p, hsa-miR-216a-5p, hsa-miR-216b-5p, hsa-miR-219a-5p, hsa-miR-223-5p, hsa-miR-2278, hsa-miR-2682-5p, hsa-miR-26b-5p, hsa-miR-297, hsa-miR-302b-5p, hsa-miR-302d-5p, hsa-miR-30a-5p, hsa-miR-30b-5p, hsa-miR-30c-5p, hsa-miR-30d-5p, hsa-miR-30e-5p,
hsa-miR-3121-3p, hsa-miR-3135b, hsa-miR-3150a-3p, hsa-miR-3150b-3p, hsa-miR-3160-3p, hsa-miR-3175, hsa-miR-3180, hsa-miR-3180-3p, hsa-miR-3180-5p, hsa-miR-3182, hsa-miR-3196, hsa-miR-32-5p, hsa-miR-320a-3p, hsa-miR-320b, hsa-miR-320c, hsa-miR-320d, hsa-miR-328-5p, hsa-miR-335-5p, hsa-miR-33a-3p, hsa-miR-33a-5p, hsa-miR-340-5p, hsa-miR-34a-5p, hsa-miR-34b-3p, hsa-miR-34b-5p, hsa-miR-34c-5p,
hsa-miR-3614-5p, hsa-miR-3617-5p, hsa-miR-3652, hsa-miR-3658, hsa-miR-365a-3p, hsa-miR-365b-3p, hsa-miR-3664-5p, hsa-miR-3675-3p, hsa-miR-3689d, hsa-miR-3714, hsa-miR-383-3p, hsa-miR-3910, hsa-miR-3924, hsa-miR-3925-5p, hsa-miR-3929, hsa-miR-4279, hsa-miR-4302, hsa-miR-4303, hsa-miR-4306, hsa-miR-4311, hsa-miR-4429, hsa-miR-4430, hsa-miR-4436b-3p, hsa-miR-4445-5p, hsa-miR-4447,
hsa-miR-4455, hsa-miR-4472, hsa-miR-4478, hsa-miR-4484, hsa-miR-4487, hsa-miR-4488, hsa-miR-449a, hsa-miR-449b-5p, hsa-miR-449c-5p, hsa-miR-455-3p, hsa-miR-4632-5p, hsa-miR-4644, hsa-miR-4649-3p, hsa-miR-4667-5p, hsa-miR-4682, hsa-miR-4693-3p, hsa-miR-4697-5p, hsa-miR-4698, hsa-miR-4700-5p, hsa-miR-4722-3p, hsa-miR-4722-5p, hsa-miR-4729, hsa-miR-4756-3p, hsa-miR-4763-3p, hsa-miR-4768-3p,
hsa-miR-4770, hsa-miR-4782-3p, hsa-miR-4784, hsa-miR-485-5p, hsa-miR-491-3p, hsa-miR-499a-5p, hsa-miR-5006-5p, hsa-miR-500b-3p, hsa-miR-504-3p, hsa-miR-506-3p, hsa-miR-508-3p, hsa-miR-511-3p, hsa-miR-516a-3p, hsa-miR-516b-3p, hsa-miR-516b-5p, hsa-miR-5190, hsa-miR-520a-5p, hsa-miR-525-5p, hsa-miR-539-5p, hsa-miR-545-5p, hsa-miR-548an, hsa-miR-548c-3p, hsa-miR-548u, hsa-miR-558, hsa-miR-5582-5p,
hsa-miR-5586-3p, hsa-miR-5590-3p, hsa-miR-567, hsa-miR-568, hsa-miR-5690, hsa-miR-5698, hsa-miR-5701, hsa-miR-574-5p, hsa-miR-577, hsa-miR-586, hsa-miR-605-5p, hsa-miR-6088, hsa-miR-6132, hsa-miR-6134, hsa-miR-633, hsa-miR-641, hsa-miR-646, hsa-miR-6499-3p, hsa-miR-6500-3p, hsa-miR-6511a-5p, hsa-miR-6516-5p, hsa-miR-663a, hsa-miR-665, hsa-miR-6721-5p, hsa-miR-6727-3p,
hsa-miR-6735-5p, hsa-miR-6747-3p, hsa-miR-6751-5p, hsa-miR-6752-5p, hsa-miR-6763-5p, hsa-miR-6766-3p, hsa-miR-6768-3p, hsa-miR-6773-3p, hsa-miR-6778-3p, hsa-miR-6787-3p, hsa-miR-6787-5p, hsa-miR-6803-5p, hsa-miR-6808-5p, hsa-miR-6816-5p, hsa-miR-6825-5p, hsa-miR-6835-5p, hsa-miR-6836-5p, hsa-miR-6840-3p, hsa-miR-6842-5p, hsa-miR-6851-5p, hsa-miR-6867-5p, hsa-miR-6879-3p, hsa-miR-6879-5p, hsa-miR-6884-5p, hsa-miR-6885-5p,
hsa-miR-6893-5p, hsa-miR-7110-5p, hsa-miR-7153-5p, hsa-miR-7160-5p, hsa-miR-7161-5p, hsa-miR-7162-5p, hsa-miR-765, hsa-miR-7843-5p, hsa-miR-7856-5p, hsa-miR-7977, hsa-miR-8089, hsa-miR-877-5p, hsa-miR-885-5p, hsa-miR-9-3p, hsa-miR-92a-2-5p, hsa-miR-92a-3p, hsa-miR-92b-3p, hsa-miR-939-5p, hsa-miR-940, hsa-miR-944, hsa-miR-99a-5p
